# TG(16:0/20:3n6/20:3(5Z,8Z,11Z))

Organism: Homo sapiens
Source: Harmonizome dataset HMDB Metabolites of Enzymes
Set type: metabolite
Association: protein-metabolite associations by manual literature curation
Measurement: association by literature curation

Genes (34):
DGAT1 LIPA DGAT2 CETP LPL MOGAT2 CES1 APOE CPT1B LIPC P4HB MOGAT1 MGLL CPT2 APOA5 MTTP CPT1A PLB1 APOC3 PNPLA3 CD36 APOA4 LIPG SLC27A1 PNPLA4
PNLIPRP2 MOGAT3 LIPF PNLIPRP1 PNLIP APOA1 LIPE APOB CEL

Link: http://www.hmdb.ca/metabolites/HMDB44343
